# congenital anomalies of the kidney and urinary tract

Organism: Homo sapiens
Source: DISEASES (Jensen lab), knowledge channel; confidence from 1 to 5

A urinary system disease characterized by structural malformations in the kidney and/or urinary tract containing vesicoureteral reflux.

Genes annotated directly: confidence 5, MedlinePlus (17):
- BMP4 (bone morphogenetic protein 4)
- DSTYK (dual serine/threonine and tyrosine protein kinase)
- EYA1 (EYA transcriptional coactivator and phosphatase 1)
- FRAS1 (Fraser extracellular matrix complex subunit 1)
- FREM1 (FRAS1 related extracellular matrix 1)
- FREM2 (FRAS1 related extracellular matrix 2)
- GREB1L (GREB1 like retinoic acid receptor coactivator)
- GRIP1 (glutamate receptor interacting protein 1)
- HNF1B (HNF1 homeobox B)
- PAX2 (paired box 2)
- SALL1 (spalt like transcription factor 1)
- SIX1 (SIX homeobox 1)
- SIX2 (SIX homeobox 2)
- SIX5 (SIX homeobox 5)
- SOX17 (SRY-box transcription factor 17)
- TBX18 (T-box transcription factor 18)
- WNT4 (Wnt family member 4)

Identifier: DOID:0080205
Synonyms: CAKUT; congenital anomalies of kidney and urinary tract; CONGENITAL ANOMALY OF KIDNEY AND URINARY TRACT; MCDK; multicystic kidney dysplasia; non-syndromic renal or urinary tract malformation
Parent terms: is a kidney disease; is a vesicoureteral reflux
Child terms with annotated genes: renal coloboma syndrome (1)
